TYMS
Homo sapiens, miEAA, miRTarBase mature

microRNAs (13):
- hsa-let-7b-5p
- hsa-miR-18a-3p
- hsa-miR-193a-3p
- hsa-miR-193b-3p
- hsa-miR-194-5p
- hsa-miR-196a-5p
- hsa-miR-203a-3p
- hsa-miR-26b-5p
- hsa-miR-34a-5p
- hsa-miR-433-3p
- hsa-miR-484
- hsa-miR-615-3p
- hsa-miR-99a-5p
